tryptophan metabolic process (GO:0006568)
Saccharomyces cerevisiae, YeastEnrichr library GO Biological Process 2018

Set type: genes annotated to a Gene Ontology biological process

Genes (16):
BNA6, THI3, TRP1, TRP2, PDC5, TRP5, PDC1, BNA2, PDC6, BNA5, TRP4, HIS6, BNA1, ARO10, TRP3, BNA4
